sporotrichosis
Homo sapiens, Rat Genome Database disease ontology annotations

A primary systemic mycosis that results in a systemic fungal infection, has material basis in Sporothrix schenckii in animals and humans and results in formation of red papule at the site of inoculation.

Identifier: DOID:14484
Synonyms: sporotrichoses
Parent terms: is a primary systemic mycosis; is a dermatomycosis
Evidence codes: ISO sequence orthology

Genes annotated directly (2):
- ADA (adenosine deaminase): ISO PMID:22169893
- TLR4 (toll like receptor 4): ISO PMID:19740386
